Th1-Cell Differentiation
Homo sapiens, Enrichr library Elsevier Pathway Collection

Set type: genes taking part in a curated pathway
Resource: http://www.transgene.ru/disease-pathways/

Genes (64):
- AKT1 (AKT serine/threonine kinase 1)
- BCL10 (BCL10 immune signaling adaptor)
- CARD11 (caspase recruitment domain family member 11)
- CD247 (CD247 molecule)
- CD28 (CD28 molecule)
- CD3D (CD3 delta subunit of T-cell receptor complex)
- CD3E (CD3 epsilon subunit of T-cell receptor complex)
- CD3G (CD3 gamma subunit of T-cell receptor complex)
- CD4 (CD4 molecule)
- CD40LG (CD40 ligand)
- CD80 (CD80 molecule)
- CD86 (CD86 molecule)
- FCER1G (Fc epsilon receptor Ig)
- FYN (FYN proto-oncogene, Src family tyrosine kinase)
- GRAP2 (GRB2 related adaptor protein 2)
- GRB2 (growth factor receptor bound protein 2)
- ICOS (inducible T cell costimulator)
- IFNG (interferon gamma)
- IFNGR1 (interferon gamma receptor 1)
- IFNGR2 (interferon gamma receptor 2)
- IL12A (interleukin 12A)
- IL12B (interleukin 12B)
- IL12RB1 (interleukin 12 receptor subunit beta 1)
- IL12RB2 (interleukin 12 receptor subunit beta 2)
- IL18 (interleukin 18)
- IL18R1 (interleukin 18 receptor 1)
- IL18RAP (interleukin 18 receptor accessory protein)
- IL27 (interleukin 27)
- IL27RA (interleukin 27 receptor subunit alpha)
- IRAK1 (interleukin 1 receptor associated kinase 1)
- IRAK4 (interleukin 1 receptor associated kinase 4)
- ITPR1 (inositol 1,4,5-trisphosphate receptor type 1)
- JAK1 (Janus kinase 1)
- JAK2 (Janus kinase 2)
- LAT (linker for activation of T cells)
- LCK (LCK proto-oncogene, Src family tyrosine kinase)
- LTA (lymphotoxin alpha)
- MALT1 (MALT1 paracaspase)
- MAP2K1 (mitogen-activated protein kinase kinase 1)
- MAP2K2 (mitogen-activated protein kinase kinase 2)
- MAP2K7 (mitogen-activated protein kinase kinase 7)
- MAP3K14 (mitogen-activated protein kinase kinase kinase 14)
- MAP3K7 (mitogen-activated protein kinase kinase kinase 7)
- MAP3K8 (mitogen-activated protein kinase kinase kinase 8)
- MAPK1 (mitogen-activated protein kinase 1)
- MAPK14 (mitogen-activated protein kinase 14)
- MAPK3 (mitogen-activated protein kinase 3)
- MAPK9 (mitogen-activated protein kinase 9)
- MYD88 (MYD88 innate immune signal transduction adaptor)
- NFKBIA (NFKB inhibitor alpha)
- PDPK1 (3-phosphoinositide dependent protein kinase 1)
- PLCG1 (phospholipase C gamma 1)
- PRKCQ (protein kinase C theta)
- PTPRC (protein tyrosine phosphatase receptor type C)
- RAF1 (Raf-1 proto-oncogene, serine/threonine kinase)
- SOS1 (SOS Ras/Rac guanine nucleotide exchange factor 1)
- STAT1 (signal transducer and activator of transcription 1)
- STAT4 (signal transducer and activator of transcription 4)
- TBX21 (T-box transcription factor 21)
- TRA (T cell receptor alpha locus)
- TRAF6 (TNF receptor associated factor 6)
- TRB (T cell receptor beta locus)
- TYK2 (tyrosine kinase 2)
- ZAP70 (zeta chain of T cell receptor associated protein kinase 70)
